Phenotype: nucleophagy: decreased (sirolimus)
Species: Saccharomyces cerevisiae S288C
Database: Saccharomyces Genome Database phenotype annotations
Parent terms: is a nucleophagy: decreased

Genes whose perturbation gives this phenotype (1):
- ATG39 (Atg39p): null, classical genetics, nitrogen starvation mimicked by rapamycin treatment PMID:26040717; reduction of function, classical genetics, severe defect in nucleophagy; assayed by examining the quantity of GFP' generated by vacuolar degrad PMID:35061008; reduction of function, classical genetics, mild defect in nucleophagy; assayed by examining the quantity of GFP' generated by vacuolar degradat PMID:35061008
